negative regulation of translation
Macaca mulatta, Gene Ontology annotations

Any process that stops, prevents, or reduces the frequency, rate or extent of the chemical reactions and pathways resulting in the formation of proteins by the translation of mRNA or circRNA.

Identifier: GO:0017148
Synonyms: down regulation of protein biosynthetic process; down-regulation of protein biosynthetic process; downregulation of protein biosynthetic process; negative regulation of protein anabolism; negative regulation of protein biosynthesis; negative regulation of protein biosynthetic process
Parent terms: is a regulation of translation; is a negative regulation of gene expression; is a negative regulation of protein metabolic process
Regulates: negatively regulates translation
Child terms with annotated genes: negative regulation of translation in response to stress (4); miRNA-mediated gene silencing by inhibition of translation (12); negative regulation of translational elongation (3); negative regulation of translational initiation (15); negative regulation of mitochondrial translation (1); negative regulation of cytoplasmic translation (13)
Aspect: biological process
Evidence codes: IBA biological aspect of ancestor; IEA electronic annotation

Genes annotated directly (1):
- EIF2AK3 (eukaryotic translation initiation factor 2 alpha kinase 3): involved in, IEA; IBA

Genes annotated directly: involved in, IEA (47):
ILF3 TIA1 LSM14A SYNCRIP FMR1 RNF139 HELZ IGF2BP1 ZNF540 ACO1 BTG2 PUS7 RPS3 TOB1 EPRS1 DHX36 DDX3X SERBP1 GAPDH QKI GZMB CAPRIN1 CNOT1 ZFP36L1 TYMS
CPEB3 SAMD4B CALR CPEB1 LARP1 ZFP36L2 FXR1 DAPK1 SAMD4A EIF4A3 IGF2BP2 IREB2 ENC1 PRG3 EIF4EBP1 NUCLEOLIN SHMT1 TRIM71 IFRD2 GRB7 PCIF1 IGFBP5

Genes annotated directly: involved in, IBA (9):
MRPL13, RPL13A, LOC698713, PATL1, LOC698724, A0A1D5R7M5, PAIP2, PAIP2B, PATL2

Genes annotated directly: involved in, IBA; IEA (8):
DDX6 EIF2AK2 EIF4ENIF1 NANOS1 NANOS2 NANOS3 ZAR1 ZAR1L

Further genes annotated to more specific terms (38):
- A0A5F7ZAL9
- AGO1 (argonaute RISC component 1)
- AGO2 (argonaute RISC catalytic component 2)
- AGO3 (argonaute RISC catalytic component 3)
- AGO4 (argonaute RISC component 4)
- AJUBA (ajuba LIM protein)
- ALKBH3 (alkB homolog 3, alpha-ketoglutarate dependent dioxygenase)
- ANG (angiogenin)
- C8H8orf88 (chromosome 8 C8orf88 homolog)
- CPEB2 (cytoplasmic polyadenylation element binding protein 2)
- CPEB4 (cytoplasmic polyadenylation element binding protein 4)
- DAP (death associated protein)
- DAPL1 (death associated protein like 1)
- DNAJC3 (DnaJ heat shock protein family (Hsp40) member C3)
- EIF2AK4 (eukaryotic translation initiation factor 2 alpha kinase 4)
- EIF2S1 (eukaryotic translation initiation factor 2 subunit alpha)
- EIF4E2 (eukaryotic translation initiation factor 4E family member 2)
- EIF4EBP2 (eukaryotic translation initiation factor 4E binding protein 2)
- EIF4EBP3 (eukaryotic translation initiation factor 4E binding protein 3)
- EIF4G1 (eukaryotic translation initiation factor 4 gamma 1)
- EIF6 (eukaryotic translation initiation factor 6)
- GIGYF1 (GRB10 interacting GYF protein 1)
- GIGYF2 (GRB10 interacting GYF protein 2)
- HHEX (hematopoietically expressed homeobox)
- LIMD1 (LIM domain containing 1)
- MALSU1 (mitochondrial assembly of ribosomal large subunit 1)
- NMNAT2 (nicotinamide nucleotide adenylyltransferase 2)
- PARP16 (poly(ADP-ribose) polymerase family member 16)
- RACK1 (receptor for activated C kinase 1)
- RBM24 (RNA binding motif protein 24)
- SESN2 (sestrin 2)
- SHFL (shiftless antiviral inhibitor of ribosomal frameshifting)
- SRP9 (signal recognition particle 9)
- TNRC6A (trinucleotide repeat containing adaptor 6A)
- TPR (translocated promoter region, nuclear basket protein)
- UNK (unk zinc finger)
- WTIP (WT1 interacting protein)
- ZFP36 (ZFP36 ring finger protein)
